Organism: Homo sapiens
Source: Harmonizome dataset COMPARTMENTS Text-mining Protein Localization Evidence Scores
Set type: cellular component
Association: protein-cellular component associations from automated text-mining of biomedical literature
Measurement: association by text-mining

Genes (10):
IL9R CXCL2 CCL20 JAK3 JAK1 CCL3 JAK2 CCL2 IL2 CCL13

Gene set: interleukin-9 receptor complex
A protein complex that binds interleukin-9; comprises an alpha and a beta subunit. The alpha chain is specific to the interleukin-9 receptor, whereas the beta chain is shared with the receptors for several other interleukins. (Gene Ontology, GO_0005897)
